Organism: Danio rerio
Source: Alliance of Genome Resources disease annotations
Evidence codes: IEA electronic annotation

Associated genes (1):
- sos2 (son of sevenless homolog 2 (Drosophila)): implicated via orthology, IEA based on SOS2 (Hsa)

Disease: Noonan syndrome 9
A Noonan syndrome that has material basis in heterozygous mutation in the SOS2 gene on chromosome 14q21.
Identifier: DOID:0060587
Synonyms: NS9; SOS2-RELATED CONDITION
Parent terms: is a autosomal dominant disease; is a Noonan syndrome
